Factor: TCF4 (transcription factor 4)
Organism: Homo sapiens
Source: GTRD 20.06 (part 6 of 6)
Method: at least one ChIP-seq meta-cluster of the factor in the promoter, -1000 to +100 bp from the transcription start site

Bound genes, continued:
SAFB, SAFB2, SAG, SAILR, SALL2, SALL4, SAMD10, SAMD11, SAMD12, SAMD13, SAMD14, SAMD3, SAMD4A, SAMD4B, SAMD7, SAMHD1, SAMM50, SAMTOR, SAP130, SAP18P1, SAP18P3, SAP30BP, SAPCD2, SAR1B, SARAF,
SARDH, SARM1, SARS2, SART1, SASH1, SASS6, SAT2, SATB1, SAXO4, SAXO5, SAYSD1, SBDS, SBDSP1, SBF1, SBF2, SBK1, SBK2, SBNO1, SBNO2, SC5D, SCAANT1, SCAF1, SCAF11, SCAF4, SCAF8,
SCAI, SCAMP1, SCAMP1-AS1, SCAMP2, SCAMP3, SCAMP4, SCAMP5, SCAND1, SCAP, SCARA5, SCARB1, SCARB2, SCARNA11, SCARNA13, SCARNA16, SCARNA17, SCARNA2, SCARNA8, SCARNA9, SCAT1, SCCPDH, SCD5, SCFD1, SCFD2, SCG2,
SCGB1C1, SCGB1D4, SCIMP, SCIN, SCIRT, SCLY, SCMH1, SCN4B, SCN5A, SCN7A, SCN9A, SCNN1A, SCNN1B, SCNN1D, SCNN1G, SCO1, SCO2, SCOC, SCP2, SCPEP1, SCRIB, SCRN2, SCRN3, SCRT2, SCTR,
SCTR-AS1, SCUBE2, SCYL2, SCYL3, SDAD1, SDC1, SDC3, SDCBP2, SDCBP2-AS1, SDCBP2P1, SDCBPP1, SDCCAG8, SDE2, SDHAF2, SDHAF3, SDHAF4, SDHAP2, SDHAP3, SDHB, SDHC, SDHD, SDK2, SDR39U1, SDR42E1, SDS,
SDSL, SEC11A, SEC11C, SEC13, SEC14L1, SEC14L5, SEC14L6, SEC16A, SEC1P, SEC22A, SEC22B, SEC22C, SEC23A, SEC23A-AS1, SEC23B, SEC23IP, SEC24A, SEC24B, SEC24C, SEC24D, SEC31A, SEC31B, SEC61B, SEC62, SEC63,
SECISBP2L, SECTM1, SEL1L, SEL1L3, SELENOF, SELENOH, SELENOI, SELENOM, SELENON, SELENOTP2, SELENOV, SELENOW, SELL, SELPLG, SEMA3A, SEMA3B, SEMA3C, SEMA3F, SEMA3G, SEMA4A, SEMA4B, SEMA4C, SEMA4D, SEMA4G, SEMA5B,
SEMA6A, SEMA6B, SEMA6D, SEMA7A, SENCR, SENP1, SENP2, SENP3, SENP5, SEPHS1, SEPSECS, SEPTIN1, SEPTIN11, SEPTIN12, SEPTIN14, SEPTIN2, SEPTIN3, SEPTIN4, SEPTIN6, SEPTIN7, SEPTIN7P13, SEPTIN7P2, SEPTIN7P9, SEPTIN8, SEPTIN9,
SERBP1, SERF2, SERGEF, SERHL2, SERINC3, SERINC4, SERPINA11, SERPINB1, SERPINB8, SERPIND1, SERPINE1, SERPINE2, SERPINF1, SERPINH1, SERPINI1, SERPINI2, SERTAD1, SERTAD2, SERTAD3, SERTAD3-AS1, SESN1, SESN2, SESN3, SET, SETD1A,
SETD2, SETD4, SETD5, SETD6, SETD9, SETDB1, SETDB2, SETMAR, SETX, SEZ6, SEZ6L, SEZ6L2, SF1, SF3A1, SF3A2, SF3A3, SF3B1, SF3B2, SF3B3, SF3B4, SF3B5, SF3B6, SFI1, SFMBT1, SFN,
SFPQ, SFR1, SFRP5, SFSWAP, SFT2D1, SFT2D2, SFT2D3, SFTA2, SFTPA1, SFTPA2, SFTPB, SFTPC, SFXN2, SFXN3, SFXN4, SFXN5, SGCA, SGK3, SGMS2, SGO1, SGO2, SGPL1, SGPP1, SGPP2, SGSM2,
SGSM3, SGTA, SGTB, SH2B1, SH2B2, SH2B3, SH2D2A, SH2D3A, SH2D3C, SH2D4B, SH2D5, SH2D6, SH3BGR, SH3BGRL2, SH3BGRL3, SH3BP1, SH3BP2, SH3BP4, SH3BP5, SH3BP5L, SH3GL1, SH3GL2, SH3GLB1, SH3GLB2, SH3KBP1,
SH3PXD2A-AS1, SH3RF1, SH3RF2, SH3TC1, SH3TC2, SH3YL1, SHANK1, SHANK2, SHANK2-AS1, SHANK2-AS3, SHARPIN, SHB, SHBG, SHC1, SHC2, SHC4, SHCBP1, SHF, SHFL, SHISA3, SHISA5, SHISA7, SHKBP1, SHLD1, SHLD2,
SHLD3, SHMT1, SHMT2, SHOC1, SHOC2, SHPK, SHQ1, SHROOM1, SHROOM2, SHROOM3, SIAH1, SIAH2, SIDT1, SIDT2, SIGIRR, SIGLEC1, SIGLEC10, SIGLEC11, SIGLEC15, SIGLEC17P, SIGLEC6, SIGLEC7, SIGLEC8, SIGLECL1, SIK3,
SIKE1, SIL1, SIMC1, SIN3B, SINHCAF, SIPA1, SIPA1L1, SIPA1L1-AS1, SIPA1L2, SIPA1L3, SIRAL1, SIRAL2, SIRPB1, SIRPB2, SIRT1, SIRT2, SIRT4, SIRT5, SIRT6, SIRT7, SIT1, SIX4, SIX5, SKA1, SKAP1,
SKAP2, SKI, SKIC2, SKIC8, SKIL, SKP1, SKP2, SLA, SLA2, SLAIN1, SLAIN2, SLAMF7, SLAMF8, SLAMF9, SLBP, SLC10A7, SLC11A1, SLC11A2, SLC12A4, SLC12A5, SLC12A6, SLC12A7, SLC12A8, SLC12A9, SLC12A9-AS1,
SLC13A1, SLC13A2, SLC13A5, SLC14A2, SLC15A3, SLC15A4, SLC16A10, SLC16A2, SLC16A3, SLC16A5, SLC16A6, SLC16A7, SLC16A9, SLC17A2, SLC17A9, SLC18A1, SLC18B1, SLC19A1, SLC19A2, SLC1A2, SLC1A2-AS2, SLC1A3-AS1, SLC1A4, SLC1A5, SLC20A1,
SLC20A2, SLC22A1, SLC22A11, SLC22A12, SLC22A15, SLC22A17, SLC22A20P, SLC22A23, SLC22A4, SLC22A8, SLC23A1, SLC23A2, SLC24A1, SLC24A4, SLC25A1, SLC25A10, SLC25A11, SLC25A12, SLC25A14, SLC25A16, SLC25A19, SLC25A20, SLC25A22, SLC25A23, SLC25A24,
SLC25A25, SLC25A26, SLC25A28, SLC25A29, SLC25A3, SLC25A32, SLC25A33, SLC25A34, SLC25A35, SLC25A36, SLC25A38, SLC25A39, SLC25A3P1, SLC25A4, SLC25A44, SLC25A45, SLC25A47, SLC25A5, SLC25A5-AS1, SLC25A51, SLC25A52, SLC25A6P6, SLC26A1, SLC26A10P, SLC26A11,
SLC26A2, SLC26A4, SLC26A6, SLC27A1, SLC27A3, SLC27A4, SLC27A5, SLC28A1, SLC28A3, SLC29A1, SLC29A2, SLC2A1, SLC2A1-DT, SLC2A11, SLC2A13P1, SLC2A3, SLC2A4RG, SLC2A5, SLC2A7, SLC2A8, SLC2A9, SLC30A1, SLC30A3, SLC30A5, SLC30A6,
SLC30A6-DT, SLC30A9, SLC33A1, SLC33A2, SLC34A1, SLC34A2, SLC34A3, SLC35A1, SLC35A3, SLC35A4, SLC35B1, SLC35B2, SLC35B4, SLC35C1, SLC35E1, SLC35E2B, SLC35E3, SLC35E4, SLC35F2, SLC35F3, SLC35F5, SLC35G1, SLC35H1, SLC36A1, SLC37A1,
SLC37A2, SLC37A3, SLC37A4, SLC38A1, SLC38A10, SLC38A12, SLC38A2, SLC38A2-AS1, SLC38A4-AS1, SLC38A5, SLC38A6, SLC38A7, SLC38A8, SLC38A9, SLC39A1, SLC39A10, SLC39A11, SLC39A13, SLC39A13-AS1, SLC39A14, SLC39A3, SLC39A5, SLC39A7, SLC39A8, SLC39A9,
SLC3A1, SLC3A2, SLC40A1, SLC41A2, SLC41A3, SLC41A3-AS1, SLC43A1, SLC43A2, SLC43A3, SLC44A1, SLC44A3, SLC44A3-AS1, SLC45A1, SLC45A2, SLC45A3, SLC45A4, SLC46A3, SLC47A1, SLC47A2, SLC48A1, SLC49A3, SLC49A4, SLC4A1AP, SLC4A2, SLC4A3,
SLC4A4, SLC4A5, SLC4A7, SLC4A8, SLC4A8-AS1, SLC50A1, SLC51A, SLC51B, SLC52A1, SLC5A10, SLC5A2, SLC5A3, SLC5A5, SLC5A6, SLC60A1, SLC60A2, SLC60A2-DT, SLC61A1, SLC66A1, SLC66A2, SLC66A2P1, SLC66A3, SLC67A1, SLC68A1, SLC6A1,
SLC6A12, SLC6A13, SLC6A20, SLC6A3, SLC6A5, SLC6A6, SLC6A8, SLC71A1, SLC75A1, SLC7A1, SLC7A11, SLC7A11-AS1, SLC7A5, SLC7A5P1, SLC7A6, SLC7A6OS, SLC7A7, SLC7A8, SLC8A1, SLC8A2, SLC8A3, SLC8B1, SLC9A1, SLC9A3, SLC9A3-OT1,
SLC9A5, SLC9A7, SLC9A8, SLC9B1, SLC9C2, SLC9D1, SLCO1A2, SLCO2A1, SLCO2B1, SLCO3A1, SLCO4A1, SLCO4A1-AS1, SLCO4C1, SLCO5A1, SLCO5A1-AS1, SLEAR, SLED1, SLF1, SLF2, SLFN11, SLFN12, SLFN13, SLFN5, SLIRP, SLIT1,
SLITRK3, SLMAP, SLN, SLTM, SLU7, SLURP1, SLX4, SLX4IP, SLX9, SMAD1, SMAD2, SMAD3, SMAD3-AS1, SMAD4, SMAD6, SMAD7, SMAGP, SMAP1, SMAP2, SMARCA2, SMARCA4, SMARCA5, SMARCAL1, SMARCB1, SMARCC1,
SMARCC2, SMARCD1, SMARCD2, SMARCD3, SMARCE1, SMASR, SMBD1P, SMC1A, SMC2, SMC3, SMC4, SMC5, SMC6, SMCHD1, SMCO2, SMCO4, SMG1P3, SMG5, SMG6, SMG7-AS1, SMG8, SMG9, SMIM12, SMIM13, SMIM14,
SMIM14-DT, SMIM15, SMIM20, SMIM22, SMIM23, SMIM26, SMIM29, SMIM35, SMIM47, SMIM5, SMIM7, SMKR1, SMNDC1, SMO, SMOC1, SMOX, SMPD1, SMPD3, SMPD4, SMPD4P1, SMPDL3B, SMTN, SMTNL1, SMTNL2, SMU1,
SMUG1, SMURF1, SMYD3, SMYD3-AS1, SMYD4, SMYD5, SNAI1, SNAI2, SNAI3, SNAP23, SNAP23P1, SNAP25, SNAP25-AS1, SNAP29, SNAP47, SNAPC3, SNAPC4, SNAPC5, SNAPIN, SND1, SNED1, SNF8, SNHG1, SNHG10, SNHG11,
SNHG12, SNHG15, SNHG17, SNHG19, SNHG20, SNHG25, SNHG26, SNHG29, SNHG3, SNHG31, SNHG32, SNHG33, SNHG35, SNHG4, SNHG5, SNHG7, SNHG8, SNIP1, SNORA13, SNORA16A, SNORA17A, SNORA17B, SNORA21, SNORA24, SNORA26,
SNORA31, SNORA33, SNORA37, SNORA47, SNORA50C, SNORA51, SNORA56, SNORA57, SNORA59A, SNORA60, SNORA63, SNORA63D, SNORA65, SNORA66, SNORA71A, SNORA74A, SNORA74D, SNORA78, SNORA7A, SNORA80B, SNORA80E, SNORC, SNORD100, SNORD101, SNORD104,
SNORD107, SNORD115-1, SNORD115-23, SNORD115-30, SNORD115-31, SNORD115-33, SNORD115-6, SNORD115-7, SNORD116-12, SNORD116-18, SNORD118, SNORD11B, SNORD125, SNORD12C, SNORD13, SNORD15A, SNORD22, SNORD25, SNORD26, SNORD27, SNORD38C, SNORD3J, SNORD41, SNORD42B, SNORD43,
SNORD46, SNORD48, SNORD54, SNORD55, SNORD58B, SNORD59A, SNORD60, SNORD83A, SNORD84, SNORD87, SNORD89, SNORD96A, SNRK, SNRNP200, SNRNP27, SNRNP35, SNRNP48, SNRNP70, SNRPA, SNRPA1, SNRPA1-DT, SNRPB2, SNRPC, SNRPD1, SNRPD2,
SNRPD3, SNRPE, SNRPG, SNRPGP20, SNRPGP8, SNRPN, SNTB1, SNTB2, SNTG2, SNU13, SNUPN, SNW1, SNX1, SNX10, SNX11, SNX14, SNX15, SNX16, SNX17, SNX18, SNX19, SNX2, SNX20, SNX25, SNX25P1,
SNX29, SNX3, SNX30, SNX4, SNX5, SNX6, SNX8, SNX9, SNX9-AS1, SOCS1, SOCS2, SOCS3, SOCS4, SOCS5, SOCS5P2, SOCS7, SOD1, SOD2, SON, SORBS1, SORBS2, SORBS2-AS1, SORBS3, SORCS1, SORCS3,
SORL1, SORT1, SOS1, SOS2, SOSTDC1, SOWAHB, SOX14, SOX15, SOX2-OT, SOX6, SOX7-AS1, SOX9-AS1, SP1, SP100, SP110, SP2, SP3, SP5, SP7, SP8, SP9, SPACA3, SPACA5, SPACA6, SPACA9,
SPACDR, SPAG1, SPAG16, SPAG4, SPAG5, SPAG6, SPAG7, SPAG8, SPAG9, SPAST, SPATA17, SPATA2, SPATA20, SPATA24, SPATA2L, SPATA31G1, SPATA32, SPATA4, SPATA7, SPATC1, SPATS2, SPATS2L, SPC24, SPCS2, SPCS3,
SPDYC, SPDYE3, SPDYE5, SPECC1, SPECC1-DT, SPEF1, SPEG, SPEN, SPG11, SPG21, SPHK1, SPHK2, SPI1, SPIB, SPICE1, SPIDR, SPIN1, SPINK13, SPINK4, SPINT1, SPINT2, SPIRE1, SPIRE2, SPMAP2, SPMIP2,
SPMIP4, SPMIP6, SPN, SPNS1, SPNS2, SPNS3, SPOCD1, SPOCK2, SPOCK3, SPON2, SPOP, SPOPL, SPOUT1, SPP1, SPPL2A, SPPL2B, SPPL3, SPRED1, SPRED2, SPRING1, SPRR1B, SPRR5, SPRTN, SPRY1, SPRY4,
SPRYD4, SPRYD7, SPSB3, SPSB4, SPTAN1, SPTB, SPTBN1, SPTBN2, SPTBN4, SPTSSA, SPTY2D1, SQLE, SQLE-DT, SQOR, SQSTM1, SRARP, SRBD1, SRC, SRCAP, SRCAP-AS1, SRCIN1, SRD5A3, SRD5A3-AS1, SREBF1, SREBF2,
SREK1IP1, SRFBP1, SRGAP2, SRGAP3, SRGN, SRI, SRI-AS1, SRL, SRMS, SRP14-DT, SRP19, SRP54, SRP68, SRP9, SRPK1, SRPK3, SRPRA, SRR, SRRD, SRRM1, SRRM2, SRRM2-AS1, SRRM3, SRRT, SRSF1,
SRSF10, SRSF11, SRSF2, SRSF3, SRSF4, SRSF5, SRSF7, SRSF9, SRXN1, SS18L1, SSBP1, SSBP2, SSBP3, SSBP4, SSH1, SSH2, SSH3, SSMEM1, SSNA1, SSPN, SSPN-AS1, SSPOP, SSR1, SSR2, SSR3,
SSR4, SSRP1, SSTR2, SSTR5-AS1, SSU72, SSX2IP, ST13P12, ST14, ST18, ST20, ST20-MTHFS, ST3GAL1, ST3GAL2, ST3GAL5, ST3GAL6, ST6GAL1, ST6GALNAC1, ST6GALNAC3, ST6GALNAC4, ST6GALNAC6, ST7L, ST8SIA1, ST8SIA4, ST8SIA5, ST8SIA5-DT,
STAB1, STAB2, STAG1-DT, STAG2, STAG3, STAG3L3, STAG3L4, STAG3L5P, STAM, STAM-DT, STAMBPL1, STAP1, STAP2, STAR, STARD10, STARD13, STARD3, STARD4, STARD5, STARD7, STAT1, STAT2, STAT3, STAT5A, STAT5B,
STAT6, STAU1, STAU2, STC2, STEAP1, STEAP3-AS1, STIL, STIM1, STIM2, STIMATE, STK10, STK11, STK11IP, STK16, STK17A, STK17B, STK24, STK25, STK32C, STK33, STK35, STK36, STK38, STK4, STK4-DT,
STK40, STKLD1, STMN1, STMN3, STMP1, STOML1, STOML2, STOX2, STPG1, STPG2, STPG3, STRA6, STRADA, STRADB, STRAP, STRBP, STRC, STRIP1, STRN, STRN3, STRN4, STS, STT3A, STT3A-AS1, STT3B,
STUB1, STUB1-DT, STUM, STX10, STX11, STX16, STX16-NPEPL1, STX17, STX18, STX18-AS1, STX1A, STX3, STX4, STX5, STX5-DT, STX6, STX7, STX8, STXBP1, STXBP2, STXBP3, STXBP4, STXBP5, STXBP5-AS1, STXBP5L,
STXBP6, STYX, STYXL1, STYXL2, SUB1, SUCLA2, SUCNR1, SUCO, SUDS3, SUFU, SUGCT, SUGP1, SUGP2, SUGT1, SUGT1-DT, SUGT1P4-STRA6LP-CCDC180, SULF1, SULF2, SULT1A1, SULT2B1, SULT4A1, SUMF2, SUMO2P12, SUMO2P15, SUN1,
SUN2, SUPT4H1, SUPT5H, SUPT7L, SUPV3L1, SURF1, SURF2, SURF4, SUSD1, SUSD2, SUSD3, SUSD4, SUSD6, SUV39H1, SUV39H2, SV2B, SVEP1, SVIL, SVIP, SVOP, SVOPL, SWI5, SYAP1, SYBU, SYCE1L,
SYCE2, SYCP2L, SYDE2, SYK, SYMPK, SYN1, SYN3, SYNAGE, SYNC, SYNCRIP, SYNE1, SYNE2, SYNE3-AS1, SYNGAP1, SYNGR3, SYNGR4, SYNJ1, SYNJ2, SYNJ2-IT1, SYNPO2, SYNPO2L, SYNPR-AS1, SYNRG, SYPL1, SYSRN,
SYT1, SYT11, SYT17, SYT7, SYT8, SYT9-AS1, SYTL1, SYTL3, SYVN1, SZRD1, SZT2, SZT2-AS1, TAAR5, TAB1, TAB2, TAB2-AS1, TAB3, TAC3, TAC4, TACC1, TACC2, TACC3, TACO1, TACR1, TACR2,
TADA1, TADA2A, TADA2B, TAF10, TAF11, TAF11L14, TAF12, TAF13, TAF13P2, TAF15, TAF1B, TAF1C, TAF1D, TAF2, TAF3, TAF5, TAF6, TAF8, TAF9, TAFA2, TAFA5-AS1, TAGAP, TAGAP-AS1, TAGLN, TAGLN2,
TAGLN3, TAL1, TALDO1, TAMALIN, TAMM41, TANAR, TANC1, TANGO2, TANGO6, TANK, TAOK1, TAOK2, TAOK3, TAP1, TAP2, TAPBP, TAPBPL, TAPT1, TAPT1-AS1, TARBP2, TARDBP, TARS2, TARS3, TAS1R1, TAS1R3,
TAS2R38, TAS2R5, TASL, TASP1, TAT-AS1, TATDN1, TATDN2, TATDN3, TAX1BP1, TAX1BP1-AS1, TBATA, TBC1D1, TBC1D10A, TBC1D10B, TBC1D10C, TBC1D13, TBC1D14, TBC1D16, TBC1D17, TBC1D19, TBC1D2, TBC1D20, TBC1D22A, TBC1D22B, TBC1D23,
TBC1D24, TBC1D28, TBC1D2B, TBC1D30, TBC1D31, TBC1D3I, TBC1D3P1-DHX40P1, TBC1D3P2, TBC1D3P5, TBC1D3P6, TBC1D4, TBC1D5, TBC1D8, TBC1D8-AS1, TBC1D9, TBCB, TBCC, TBCCD1, TBCD, TBK1, TBKBP1, TBL1X, TBL1XR1, TBL2, TBL3,
TBP, TBPL1, TBR1, TBX1, TBX18, TBX22, TBX4, TBX6, TBXAS1, TBXT, TCAIM, TCEA1, TCEA2, TCEA3, TCEAL1, TCEAL3, TCEANC, TCERG1, TCF12, TCF19, TCF25, TCF3, TCF4, TCF7, TCF7L1,
TCF7L2, TCFL5, TCHP, TCIRG1, TCL1A, TCL1B, TCN2, TCOF1, TCP11, TCP11L1, TCP11L2, TCTA, TCTN1, TCTN3, TDG, TDP1, TDP2, TDRD1, TDRD10, TDRD7, TDRD9, TDRG1, TDRKH, TDRKH-AS1, TEAD2,
TEAD3, TEC, TECPR1, TECPR2, TECR, TECTB, TEDC1, TEDC2, TEDC2-AS1, TEF, TEFM, TEK, TEKT2, TEKT3, TEKT4P3, TEKTIP1, TELO2, TEN1, TENM3, TENM4, TENT4A, TENT4B, TENT5B, TENT5C-DT, TEP1,
TEPSIN, TERF1, TERF1P7, TERF2, TERT, TESK1, TESMIN, TESPA1, TET2, TET3, TEX10, TEX14, TEX14BP, TEX15, TEX19, TEX2, TEX22, TEX26, TEX261, TEX28, TEX29, TEX35, TEX44, TFAM, TFAP2A,
TFAP4, TFB1M, TFB2M, TFCP2L1, TFDP1, TFDP2, TFE3, TFEB, TFF3, TFG, TFPT, TFR2, TFRC, TGDS, TGFA, TGFB1, TGFB2, TGFB3, TGFBI, TGFBR2, TGFBR3, TGIF1, TGM2, TGM3, TGM5,
TGM6, TGM7, TGOLN2, TGS1, TH, THADA, THAP1, THAP10, THAP11, THAP12, THAP2, THAP4, THAP5, THAP7, THAP7-AS1, THAP8, THBS1, THBS2, THBS3, THBS4, THBS4-AS1, THEM4, THEM5, THEM6, THEMIS2,
THOC1, THOC5, THOC7, THOC7-AS1, THOP1, THPO, THRA, THRAP3, THRSP, THSD4, THUMPD1, THUMPD2, THUMPD3, THUMPD3-AS1, THYN1, TIA1, TIAL1, TIALD, TIAM2, TICAM1, TICAM2, TICRR, TIFA, TIFAB, TIGAR,
TIGD1, TIGD2, TIGD4, TIGD5, TIGD6, TIGD7, TIGIT, TIMCC, TIMELESS, TIMM10, TIMM10B, TIMM13, TIMM17A, TIMM17B, TIMM22, TIMM29, TIMM44, TIMM50, TIMM8A, TIMM8B, TIMM9, TIMMDC1, TIMP2, TINF2, TIPARP,
TIPE1, TIPE2, TIPE3, TIPIN, TIPRL, TIRAP-AS1, TJAP1, TJP2, TJP3, TK2, TKFC, TKT, TKTL1, TLCD1, TLCD3B, TLCD4, TLCD4-RWDD3, TLCD5, TLDC2, TLE1, TLE1-DT, TLE2, TLE3, TLE5, TLE6,
TLK1, TLK2, TLL2, TLN1, TLN2, TLR1, TLR10, TLR3, TLR4, TLR5, TLR6, TLR7, TLR9, TLX2, TM2D1, TM2D2, TM2D3, TM4SF19, TM4SF19-AS1, TM4SF5, TM6SF2, TM7SF2, TM7SF3, TM9SF1, TM9SF2,
TM9SF3, TM9SF4, TMA16, TMA7B, TMBIM1, TMBIM6, TMBIM7P, TMC4, TMC5, TMC6, TMC8, TMCC1, TMCC2, TMCC3, TMCO1, TMCO4, TMCO6, TMED1, TMED10, TMED2, TMED4, TMED5, TMED7, TMED7-TICAM2, TMED9,
TMEM101, TMEM102, TMEM105, TMEM106C, TMEM108, TMEM109, TMEM109-DT, TMEM116, TMEM117, TMEM120B, TMEM121, TMEM121B, TMEM123, TMEM123-DT, TMEM125, TMEM126A, TMEM126B, TMEM127, TMEM128, TMEM129, TMEM130, TMEM131, TMEM131L, TMEM132A, TMEM132B,
TMEM134, TMEM135, TMEM138, TMEM143, TMEM14A, TMEM14B, TMEM14B-DT, TMEM14C, TMEM150B, TMEM154, TMEM161A, TMEM161B, TMEM161B-DT, TMEM165, TMEM167A, TMEM167B, TMEM169, TMEM17, TMEM170A, TMEM170B, TMEM175, TMEM177, TMEM178A, TMEM179, TMEM179B,
TMEM18, TMEM18-DT, TMEM181, TMEM182, TMEM183A, TMEM184A, TMEM184B, TMEM184B-AS1, TMEM184C, TMEM186, TMEM187, TMEM191A, TMEM191C, TMEM196, TMEM198, TMEM198B, TMEM201, TMEM205, TMEM208, TMEM209, TMEM210, TMEM213, TMEM214, TMEM216, TMEM217,
TMEM219, TMEM221, TMEM222, TMEM223, TMEM229B, TMEM231, TMEM234, TMEM237, TMEM242, TMEM243, TMEM244, TMEM245, TMEM248, TMEM25, TMEM250, TMEM255B, TMEM256, TMEM258, TMEM259, TMEM260, TMEM263, TMEM266, TMEM267, TMEM274P, TMEM277P,
TMEM278, TMEM30A-DT, TMEM33, TMEM38A, TMEM39A, TMEM39B, TMEM40, TMEM41A, TMEM41B, TMEM43, TMEM44, TMEM45A, TMEM51, TMEM51-AS1, TMEM51-AS2, TMEM52, TMEM53, TMEM59L, TMEM60, TMEM62, TMEM63A, TMEM63C, TMEM64, TMEM65, TMEM67,
TMEM68, TMEM69, TMEM70, TMEM71, TMEM79, TMEM80, TMEM82, TMEM86A, TMEM87A, TMEM87B, TMEM9, TMEM91, TMEM94, TMEM97, TMEM97P1, TMEM98, TMEM9B, TMF1, TMIGD2, TMIGD3, TMOD1, TMOD2, TMPO, TMPO-AS1, TMPRSS15,
TMPRSS3, TMPRSS4, TMPRSS6, TMPRSS7, TMSB10, TMSB4X, TMT1A, TMTC1, TMTC2, TMTC3, TMTC4, TMUB2, TMX1, TMX2, TMX2-CTNND1, TMX4, TNC, TNF, TNFAIP3, TNFAIP6, TNFAIP8, TNFRSF10A, TNFRSF10A-DT, TNFRSF10B, TNFRSF11A,
TNFRSF13B, TNFRSF13C, TNFRSF14, TNFRSF17, TNFRSF18, TNFRSF19, TNFRSF1A, TNFRSF1B, TNFRSF21, TNFRSF25, TNFRSF4, TNFRSF6B, TNFRSF8, TNFRSF9, TNFSF12, TNFSF13, TNFSF13B, TNFSF14, TNFSF15, TNFSF8, TNIP1, TNIP2, TNK2, TNKS, TNKS2-DT,
TNNC1, TNNI1, TNNI2, TNNT2, TNNT3, TNPO1, TNPO2, TNRC18, TNRC6A, TNRC6B, TNRC6C, TNRC6C-AS1, TNS1, TNS2, TNS2-AS1, TNS3, TNS4, TNXB, TOB1, TOB1-AS1, TOB2, TOE1, TOGARAM1, TOGARAM2, TOM1,
TOM1L1, TOM1L2, TOMM20, TOMM20L, TOMM22, TOMM34, TOMM40L, TOMM5, TOMM6, TOMM7, TONSL, TOP1, TOP1MT, TOP3A, TOP3B, TOP6BL, TOPBP1, TOR1A, TOR1AIP1, TOR1B, TOR2A, TOR3A, TOR4A, TOX4, TP53,
TP53BP1, TP53I11, TP53I13, TP53RK, TP53TG5, TP73, TPCN1, TPCN2, TPD52, TPD52L1, TPD52L2, TPGS1, TPGS2, TPH2, TPI1, TPK1, TPM1, TPM2, TPM3, TPM3P9, TPM4, TPMT, TPR, TPRA1, TPRG1,
TPRN, TPRXL, TPSAB1, TPSB2, TPSD1, TPST1, TPST2, TPT1, TPTE2-AS1, TPX2, TRA2A, TRA2B, TRABD, TRADD, TRAF1, TRAF2, TRAF3IP2-AS1, TRAF3IP3, TRAF4, TRAF6, TRAF7, TRAFD1, TRAIP, TRAJ48, TRAJ49,
TRAJ50, TRAJ56, TRAK1, TRAM1, TRAM1L1, TRAP1, TRAPPC1, TRAPPC10, TRAPPC11, TRAPPC12, TRAPPC13, TRAPPC2, TRAPPC2L, TRAPPC3, TRAPPC4, TRAPPC5, TRAPPC8, TRAPPC9, TRAV1-1, TRAV23DV6, TRAV3, TRAV36DV7, TRAV38-2DV8, TRAV41, TRAV5,
TRAV6, TRAV8-2, TRAV8-3, TRAV8-6, TRAV9-2, TRBJ2-1, TRBJ2-2, TRBJ2-2P, TRBJ2-3, TRBV13, TRBV27, TRBV29-1, TRBV5-1, TRBV6-5, TRBV6-6, TRBV8-1, TRCG1P, TRCR1, TRD-AS1, TRDD3, TRDV2, TREM2, TREML2, TREML4, TREX1,
TRG-AS1, TRGV1, TRGV3, TRGV5, TRGV5P, TRGV7, TRGV8, TRGVB, TRIAP1, TRIB1, TRIB2, TRIB3, TRIM11, TRIM13, TRIM14, TRIM2, TRIM22, TRIM23, TRIM24, TRIM25, TRIM27, TRIM28, TRIM29, TRIM3, TRIM31,
TRIM32, TRIM33, TRIM35, TRIM36, TRIM37, TRIM38, TRIM39, TRIM41, TRIM46, TRIM47, TRIM5, TRIM52, TRIM56, TRIM60P19, TRIM62, TRIM65, TRIM66, TRIM69, TRIM75, TRIM8, TRIO, TRIOBP, TRIP10, TRIP11, TRIP12,
TRIP13, TRIP4, TRIP6, TRIQK, TRIR, TRMT1, TRMT10A, TRMT10C, TRMT11, TRMT112, TRMT112P8, TRMT13, TRMT1L, TRMT44, TRMT5, TRMT6, TRMT61A, TRMT61B, TRMU, TRNAU1AP, TRNP1, TRNT1, TROAP, TROAP-AS1, TRPC1,
TRPC4AP, TRPC5, TRPC6, TRPC6P5, TRPC7, TRPM1, TRPM2, TRPM3, TRPM5, TRPM7, TRPM8, TRPT1, TRPV2, TRPV3, TRRAP, TRUB1, TSACC, TSC1, TSC2, TSC22D1, TSC22D2, TSC22D3, TSC22D4, TSEN15, TSEN2,
TSEN34, TSEN54, TSFM, TSG101, TSGA10, TSHR, TSKS, TSKU, TSKU-AS1, TSLIG1, TSLIG2, TSLIG3B, TSLIG3C, TSN, TSNARE1, TSNAX, TSNAX-DISC1, TSNAX-DT, TSNAXIP1, TSPAN1, TSPAN10, TSPAN13, TSPAN14, TSPAN15, TSPAN18,
TSPAN31, TSPAN32, TSPAN33, TSPAN4, TSPEAR, TSPEAR-AS1, TSPOAP1, TSPOAP1-AS1, TSR1, TSSC4, TSSK2, TSSK3, TSSK6, TSTD1, TSTD2, TSTD3, TTBK1, TTBK2, TTC1, TTC13, TTC14, TTC16, TTC17, TTC19, TTC21A,
TTC21B, TTC22, TTC23, TTC23L, TTC23L-AS1, TTC24, TTC28, TTC28-AS1, TTC32, TTC33, TTC39A, TTC39A-AS1, TTC39B, TTC39C, TTC39DP, TTC4, TTC41P, TTC5, TTC6, TTC7A, TTC7B, TTC7B-AS1, TTC8, TTC9, TTC9-DT,
TTC9C, TTF2, TTI2, TTK, TTL, TTLL1, TTLL11, TTLL12, TTLL3, TTLL4, TTLL5, TTLL6, TTLL7, TTPAL, TTTY14, TTTY16, TTYH1, TTYH2, TTYH3, TUBA1A, TUBA1B, TUBA1C, TUBA3FP, TUBA4A, TUBA8,
TUBAP7, TUBB, TUBB2B, TUBB3, TUBB4A, TUBB4B, TUBB8B, TUBB8P1, TUBB8P4, TUBB8P7, TUBD1, TUBE1, TUBG1, TUBG2, TUBGCP2, TUBGCP3, TUBGCP4, TUBGCP5, TUBGCP6, TUFM, TUFT1, TULP1, TULP3, TUSC2, TUT1,
TUT7, TVP23B, TWF2, TWIST1, TWNK, TWSG1, TWSG1-DT, TXLNA, TXLNB, TXLNG, TXLNGY, TXN, TXN2, TXNDC11, TXNDC12, TXNDC15, TXNDC17, TXNDC5, TXNDC9, TXNIP, TXNL1, TXNL4A, TXNL4B, TXNRD1, TXNRD2,
TYK2, TYMP, TYMS, TYMSP2, TYRO3, TYSND1, TYW1, TYW1B, TYW2, TYW3, TZMP1, U2AF2, U2SURP, U2SURP-AS1, U3, U47924.2, U62317.2, U7, U73169.1, UACA, UAP1, UAP1L1, UBA1, UBA2, UBA52,
UBA6, UBA6-DT, UBA7, UBAC1, UBAC2, UBAC2-AS1, UBALD2, UBAP1, UBAP1L, UBAP2, UBAP2L, UBB, UBC, UBE2C, UBE2D2, UBE2D3, UBE2D4, UBE2E1, UBE2F, UBE2F-SCLY, UBE2G1, UBE2I, UBE2I-AS1, UBE2J2, UBE2L5,
UBE2N, UBE2O, UBE2Q1, UBE2Q2, UBE2Q2P1, UBE2R2, UBE2S, UBE2T, UBE2V1, UBE2V1P4, UBE2V2, UBE2W, UBE2Z, UBE3A, UBE3C, UBE3D, UBE4B, UBFD1, UBIAD1, UBL4B, UBL5, UBL7, UBL7-DT, UBOX5, UBOX5-AS1,
UBQLN1, UBQLN1-AS1, UBQLN4, UBR2, UBR3, UBR4, UBR5, UBR7, UBTD1, UBTF, UBTFL9, UBXN1, UBXN11, UBXN2A, UBXN2B, UBXN4, UBXN6, UBXN8, UCA1, UCHL1, UCHL1-DT, UCHL3, UCHL5, UCK1, UCKL1,
UCKL1-AS1, UCP1, UCP2, UFD1, UFD1-AS1, UFL1, UFM1, UFSP1, UFSP2, UGCG, UGDH, UGDH-AS1, UGGT1, UGP2, UGT3A1, UHRF1, UHRF2, UICLM, UIMC1, ULK1, ULK4, UMOD, UMODL1, UMODL1-AS1, UMPS,
UNC13A, UNC13D, UNC45A, UNC5B-AS1, UNC5CL, UNC79, UNC80, UNC93A, UNC93B1, UNK, UNKL, UPF1, UPF2, UPF3A, UPF3B, UPK1A, UPK1B, UPK2, UPK3B, UPP1, UPP2, UQCC1, UQCC2, UQCC3, UQCC4,
UQCC6, UQCR11, UQCRB, UQCRB-AS1, UQCRBP3, UQCRC1, UQCRC2, UQCRFS1-DT, URB1, URGCP, URGCP-MRPS24, URI1, URM1, UROC1, UROD, UROS, USB1, USE1, USF1, USF2, USF3, USH1C, USHBP1, USO1, USP11,
USP12, USP13, USP14, USP18, USP19, USP2, USP2-AS1, USP20, USP21, USP22, USP3, USP3-AS1, USP30, USP31, USP32, USP33, USP35, USP36, USP38, USP38-DT, USP4, USP40, USP41P, USP42, USP45,
USP48, USP49, USP5, USP51, USP53, USP54, USP6, USP6NL, USP7, USP7-AS1, USP8, USPL1, UST, UTP14A, UTP15, UTP18, UTP23, UTP25, UTP3, UTP4, UTP6, UTS2B, UVRAG, UVSSA, UXS1,
UXT, VAC14, VAMP1, VAMP2, VAMP3, VAMP4, VAMP8, VANGL1, VAPA, VAPB, VARS1, VARS2, VASH1, VASN, VASP, VAT1, Vault-3, VAV1, VAV2, VAV3, VAV3-AS1, VCAM1, VCF1, VCP, VCPIP1,
VCPKMT, VDAC1P9, VDAC2, VDAC3, VDR, VEGFA, VEGFB, VEZF1, VEZT, VGF, VGLL3, VGLL4, VHL, VIM, VIM-AS1, VIPR1, VIPR2, VIRMA, VIRMA-DT, VIT, VKORC1, VLDLR, VLDLR-AS1, VMA12, VMA21,
VMA22, VMAC, VMP1, VN1R18P, VN1R5, VNN1, VNN2, VOPP1, VPREB1, VPS11, VPS13C, VPS13D, VPS16, VPS18, VPS25, VPS26B, VPS26BP1, VPS26C, VPS28, VPS29, VPS33A, VPS33B, VPS33B-DT, VPS35L, VPS36,
VPS37B, VPS37C, VPS39, VPS41, VPS45, VPS4A, VPS4B, VPS50, VPS51, VPS52, VPS53, VPS72, VPS9D1, VPS9D1-AS1, VRK1, VRK2, VRK3, VRTN, VSIG10, VSIR, VSTM1, VSTM2L, VTA1, VTN, VTRNA1-1,
VTRNA2-1, VWA2, VWA3B, VWA5A, VWA5B1, VWA5B2, VWA7, VWA8-AS1, VWCE, VWF, VXN, WAPL, WARS1, WARS2, WARS2-AS1, WASHC4, WASHC5, WASHC5-AS1, WASL, WASL-DT, WBP1, WBP11, WBP2, WBP2NL, WBP4,
WDFY1, WDFY2, WDFY4, WDHD1, WDPCP, WDR1, WDR11, WDR11-DT, WDR12, WDR17, WDR18, WDR19, WDR20, WDR24, WDR25, WDR26, WDR27, WDR3, WDR31, WDR33, WDR36, WDR37, WDR38, WDR41, WDR43,
WDR44, WDR45B, WDR46, WDR47, WDR49, WDR53, WDR54, WDR55, WDR59, WDR5B, WDR5B-DT, WDR6, WDR62, WDR64, WDR7, WDR70, WDR72, WDR73, WDR74, WDR75, WDR76, WDR81, WDR82, WDR83OS, WDR86,
WDR87, WDR88, WDR90, WDR91, WDR97, WDSUB1, WDTC1, WEE1, WEE2, WEE2-AS1, WEE2P1, WFDC10B, WFDC3, WFDC8, WFIKKN2, WFS1, WHAMMP4, WHR1, WHRN, WIPF1, WIPF2, WIPI1, WIPI2, WIZ, WLS,
WNK2, WNT10A, WNT10B, WNT11, WNT2B, WNT5B, WNT7A, WNT7B, WNT9A, WRAP53, WRNIP1, WSB1, WSB2, WSCD1, WSCD2, WTAP, WWC1, WWC2, WWC2-AS2, WWOX, WWP1, WWP2, WWTR1, WWTR1-AS1, XAB2,
XAF1, XCR1, XIRP1, XKR4-AS1, XKR6, XKR9, XKRX, XNDC1N, XPC, XPNPEP1, XPNPEP2, XPO1, XPO5, XPO6, XPOT, XPR1, XRCC1, XRCC2, XRCC4, XRCC5, XRCC6, XRN1, XRN2, XTBD1, XXYLT1,
XXYLT1-AS1, XXYLT1-AS2, XYLB, XYLT1, XYLT2, YAE1, YAE1-DT, YAF2, YAP1, YARS1, YARS2, YBEY, YBX1, YBX2, YDJC, YEATS2, YEATS4, YES1, YIF1A, YIF1B, YIPF2, YIPF3, YIPF5, YJU2, YKT6,
YLPM1, YME1L1, YOD1, YPEL2, YPEL3, YPEL3-DT, YPEL4, YPEL5, YTHDC1, YTHDC2, YTHDF1, YTHDF2, YTHDF3, YTHDF3P1, YWHAG, YWHAH, YWHAQ, YWHAZ, Y_RNA, Z69666.1, Z69720.1, Z82214.1, Z82244.2, Z83851.1, Z83851.2,
Z85994.1, Z92544.2, Z97198.1, Z98884.1, Z99716.1, ZACN, ZAP70, ZAR1L, ZBBX, ZBED3-AS1, ZBED4, ZBED5, ZBED5-AS1, ZBED6, ZBED8L, ZBP1, ZBTB1, ZBTB11, ZBTB11-AS1, ZBTB12, ZBTB14, ZBTB17, ZBTB18, ZBTB20, ZBTB21,
ZBTB22, ZBTB25, ZBTB26, ZBTB3, ZBTB32, ZBTB33, ZBTB35, ZBTB37, ZBTB38, ZBTB39, ZBTB4, ZBTB40, ZBTB41, ZBTB42, ZBTB45, ZBTB46, ZBTB47, ZBTB48, ZBTB49, ZBTB6, ZBTB7A, ZBTB7B, ZBTB7C, ZC2HC1C, ZC3H10,
ZC3H11A, ZC3H12A, ZC3H12C, ZC3H12D, ZC3H13, ZC3H15, ZC3H18, ZC3H4, ZC3H6, ZC3H7A, ZC3H7B, ZC3HAV1, ZC3HC1, ZC4H2, ZCCHC12, ZCCHC14, ZCCHC2, ZCCHC24, ZCCHC4, ZCCHC7, ZCCHC8, ZCRB1, ZCWPW1, ZCWPW2, ZDHHC1,
ZDHHC11, ZDHHC11B, ZDHHC12, ZDHHC13, ZDHHC14, ZDHHC16, ZDHHC17, ZDHHC1P1, ZDHHC2, ZDHHC20P2, ZDHHC21, ZDHHC22, ZDHHC24, ZDHHC3, ZDHHC4, ZDHHC5, ZDHHC7, ZDHHC8, ZDHHC8BP, ZDHHC9, ZEB1, ZEB1-AS1, ZEB2, ZEB2-AS1, ZEB2P1,
ZER1, ZFAND1, ZFAND2A, ZFAND2B, ZFAND3, ZFAND3-DT, ZFAND5, ZFAND6, ZFAS1, ZFAT, ZFC3H1, ZFHX2, ZFHX3, ZFHX4-AS1, ZFP1, ZFP36, ZFP36L1, ZFP62, ZFP64, ZFP69B, ZFP82, ZFP90, ZFPL1, ZFPM1-AS1, ZFPM2,
ZFTA, ZFTRAF1, ZFX, ZFX-AS1, ZFYVE16, ZFYVE26, ZFYVE27, ZFYVE28, ZG16, ZGLP1, ZGPAT, ZGRF1, ZHX3, ZIC1, ZIC2, ZIC4, ZKSCAN1, ZKSCAN2, ZKSCAN3, ZKSCAN4, ZKSCAN5, ZKSCAN8, ZMAT2, ZMAT3, ZMAT4,
ZMIZ1, ZMIZ1-AS1, ZMIZ2, ZMPSTE24, ZMYM3, ZMYM4, ZMYM5, ZMYM6, ZMYND10, ZMYND11, ZMYND15, ZMYND19, ZMYND8, ZNF10, ZNF101, ZNF106, ZNF107, ZNF114, ZNF133, ZNF136, ZNF138, ZNF140, ZNF142, ZNF143, ZNF143-AS1,
ZNF148, ZNF160, ZNF165, ZNF169, ZNF17, ZNF174, ZNF175, ZNF18, ZNF180, ZNF181, ZNF182, ZNF184, ZNF185, ZNF19, ZNF195, ZNF2, ZNF20, ZNF200, ZNF207, ZNF211, ZNF212, ZNF213, ZNF213-AS1, ZNF217, ZNF219,
ZNF223, ZNF224, ZNF225, ZNF225-AS1, ZNF226, ZNF23, ZNF230, ZNF230-DT, ZNF232, ZNF232-AS1, ZNF235, ZNF236-DT, ZNF248, ZNF25, ZNF25-DT, ZNF250, ZNF252P, ZNF253, ZNF26, ZNF260, ZNF263, ZNF268, ZNF271P, ZNF274, ZNF276,
ZNF277, ZNF28, ZNF280B, ZNF280C, ZNF280D, ZNF281, ZNF282, ZNF283, ZNF286A, ZNF286B, ZNF292, ZNF296, ZNF3, ZNF302, ZNF317, ZNF318, ZNF319, ZNF320, ZNF321P, ZNF322, ZNF324, ZNF324B, ZNF326, ZNF331, ZNF333,
ZNF334, ZNF335, ZNF337, ZNF33A, ZNF34, ZNF341, ZNF341-AS1, ZNF343, ZNF347, ZNF350, ZNF354B, ZNF362, ZNF366, ZNF367, ZNF384, ZNF385A, ZNF385C, ZNF391, ZNF395, ZNF396, ZNF397, ZNF398, ZNF407-AS1, ZNF408, ZNF415,
ZNF417, ZNF420, ZNF423, ZNF425, ZNF426, ZNF428, ZNF431, ZNF433, ZNF436-AS1, ZNF438, ZNF439, ZNF441, ZNF443, ZNF444, ZNF446, ZNF45, ZNF451, ZNF460, ZNF461, ZNF467, ZNF469, ZNF471, ZNF473, ZNF48, ZNF480,
ZNF484, ZNF490, ZNF491, ZNF497, ZNF503, ZNF503-AS1, ZNF510, ZNF511, ZNF511-PRAP1, ZNF513, ZNF516, ZNF518A, ZNF521, ZNF524, ZNF526, ZNF532, ZNF540, ZNF541, ZNF544, ZNF548, ZNF549, ZNF554, ZNF555, ZNF556, ZNF557,
ZNF561, ZNF561-AS1, ZNF563, ZNF564, ZNF566, ZNF567, ZNF568, ZNF569, ZNF570, ZNF571, ZNF574, ZNF575, ZNF577, ZNF579, ZNF580, ZNF581, ZNF583, ZNF584, ZNF585A, ZNF585B, ZNF587, ZNF587B, ZNF589, ZNF592, ZNF593,
ZNF594, ZNF594-DT, ZNF599, ZNF605, ZNF608, ZNF609, ZNF611, ZNF615, ZNF621, ZNF622, ZNF626, ZNF627, ZNF628, ZNF629, ZNF638, ZNF639, ZNF641, ZNF646, ZNF652-AS1, ZNF653, ZNF654, ZNF66, ZNF664, ZNF668, ZNF669,
ZNF672, ZNF674, ZNF674-AS1, ZNF675, ZNF678, ZNF682, ZNF683, ZNF687, ZNF687-AS1, ZNF688, ZNF689, ZNF692, ZNF692-DT, ZNF696, ZNF70, ZNF703, ZNF706, ZNF708, ZNF710, ZNF714, ZNF721, ZNF724, ZNF737, ZNF740, ZNF746,
ZNF747, ZNF747-DT, ZNF749, ZNF75A, ZNF76, ZNF763, ZNF764, ZNF767P, ZNF770, ZNF774, ZNF775, ZNF775-AS1, ZNF778, ZNF778-DT, ZNF782, ZNF785, ZNF786, ZNF787, ZNF789, ZNF791, ZNF793, ZNF793-AS1, ZNF799, ZNF8, ZNF8-DT,
ZNF8-ERVK3-1, ZNF800, ZNF805, ZNF808, ZNF814, ZNF821, ZNF823, ZNF827, ZNF829, ZNF833P, ZNF837, ZNF839, ZNF84, ZNF84-DT, ZNF850, ZNF850-DT, ZNF860, ZNF862, ZNF865, ZNF875, ZNF890P, ZNF891, ZNF892, ZNF92, ZNFX1,
ZNHIT1, ZNHIT2, ZNHIT3, ZNHIT6, ZNRD2, ZNRF1, ZNRF2, ZNRF3, ZP1, ZP2, ZP3, ZPBP, ZPLD2P, ZPR1, ZRANB2-DT, ZRANB3, ZRSR2, ZRSR2P1, ZSCAN10, ZSCAN12, ZSCAN16, ZSCAN16-AS1, ZSCAN18, ZSCAN2, ZSCAN21,
ZSCAN23, ZSCAN25, ZSCAN26, ZSCAN29, ZSCAN30, ZSCAN31, ZSCAN32, ZSCAN5A, ZSCAN5A-AS1, ZSCAN9, ZSWIM1, ZSWIM4, ZSWIM6, ZSWIM7, ZSWIM8, ZSWIM9, ZW10, ZWILCH, ZWINT, ZXDC, ZYG11A, ZZEF1, ZZZ3
